Transcription factor: ZNF382 (zinc finger protein 382)
Species: Homo sapiens
Database: ChEA3, GTEx co-expression library
Content: the 300 genes whose expression follows the factor's most closely across GTEx samples

Co-expressed genes (300):
STXBP5L, SRRM4, ADAM22, SCN2A, PPFIA4, KCNC1, CCDC175, ZIC3, ENO2, MTCL1, ALS2, PKD1, CLVS2, ADAM11, MMP24, GRIK2, ZIC5, PCLO, CACNA1A, TRIM9, UNC80, NPTX1, GRM1, SRRM3, TMEM145,
KCNK9, XKR7, TRIM67, MIR124-1HG, PRRT2, CAMK4, STRC, MYT1, PCDHGC4, PAX6, GPR137C, VSX1, SLC8A2, CNPY1, WSCD2, MICAL2, STXBP1, DISP2, KLHL3, ZIC4, AMER3, MTCL2, KIAA0087, SLC35F4, RBFOX3,
SYT2, ABCG4, SLC6A7, MADD, CDH18, SPTBN4, GABRD, TMC2, CAMKK2, BARHL2, TMEM151B, KCND2, DIRAS2, ZFYVE28, ZIC2, CACNG2, SH3GL2, PAK5, AKAIN1, EN2, HECTD4, RNF112, CELSR3, NRXN3, GRIN2C,
GABRA6, ETV1, SHF, PPIP5K1, CA10, TMEM178A, SLC12A5, NRXN2, PSD3, SRGAP3, CALN1, MAPK8IP3, CHN2, CDH22, CKMT1B, KIAA0513, PTPRR, TMEM266, CBLN1, SYT4, TIAM1, MEGF11, CACNA1B, FGF17, GALNT9,
LINC00304, KCTD2, TMEM132E, C20orf204, FSTL5, NMNAT2, ANK3, GRM4, STARD4-AS1, TFAP2E, DGCR5, LINC02693, NEUROD1, KCNAB3, KCNA1, MCF2L, NREP, NEUROD2, VWC2, RGS11, UNCX, SYNGR1, RPAP2, PCDHA8, RIT2,
CRTAM, BRICD5, TRIM46, CARMIL3, SHISA8, POLR3F, FAT2, KLC2, ZNF549, TRIM3, MDGA1, BSN, LZTS3, ZNF461, CRTC1, ADD2, HTR5A, ELAVL3, OR1F1, ATP2B2, IGLON5, CCDC177, IQSEC3, PCDHA5, STX1B,
BARHL1, MAP3K12, ZIC1, CBLN3, FGF9, PRR35, MAST1, RIMS1, LINC01772, ZP2, TLX3, CLK4, C2CD5, CROCCP3, AJM1, YPEL4, GRIA4, GLCE, ZNF521, SKOR1, KCNJ3, ARHGEF33, SYNE1, RASGRF1, TUBB4A,
ZNF702P, UBAP1L, OIP5-AS1, OPCML, CADM3, ZBTB18, SPTAN1, KCNT1, PWAR6, CACNB4, SNAP25, NDRG4, CERS5, GACAT2, NBEA, L1CAM, RHBDL1, AP3B2, PHEX-AS1, GPR158, LINC02054, CNKSR2, RELN, DAB2IP, ZNF30,
GABRB2, ACAP3, GRIPAP1, NDRG3, OTX2, C14orf132, B4GALNT1, IGSF21, LRRC74BNL, RASGEF1C, VPS53, FAM131C, SNAP91, PPM1H, TRPM3, CDH10, MORN1, MAGEE2, ZNF337, RUFY2, PDZD7, SCRT2, FAM131B, ATP6V1G2, SALL2,
GRAMD1B, FAM241B, PVALEF, APBB1, SPHKAP, CHD7, ADGRL1, ZNF157, FGF3, SAMD14, LINC02010, NCR3LG1, KCNK1, FBXO44, IGDCC3, PCNX2, TRANK1, KRTAP5-AS1, PCDHA2, PLEKHD1, ABLIM1, UNC79, CCNP, ICA1L, VN1R1,
CNTNAP1, GPR162, GRID2, PAXIP1, MAB21L1, TLE2, ASIC3, GPR83, GNG13, KCTD8, RBFOX2, PLK5, PCDHA11, MATCAP1, TRMT9B, ATP8A2, PPP2R5B, PRKCZ-AS1, PURG, SPOCK2, ZNF781, ZNF493, CLSTN3, CNTN6, SLC24A5,
RAB26, ANK2, CPNE9, SEZ6, CAPRIN2, TENM1, TMEM120B, RAB37, CAMK2B, MAP1B, ACTL6B, SV2B, AAK1, GARNL3, LCN8, RTN4R, DNM1, PTPN4, ATP2B3, SCN8A, CLASP2, ADAM20P1, LUC7L3, ARK2C, CPLX2
